Organism: Drosophila melanogaster
Source: Gene Ontology annotations
Aspect: molecular function
Evidence codes: IBA biological aspect of ancestor; IDA direct assay; IEA electronic annotation; IMP mutant phenotype; ISS sequence or structural similarity; NAS non-traceable author statement

Genes annotated directly (36):
- CG42260 (uncharacterized protein): enables, IMP (part of detection of chemical stimulus involved in sensory perception of smell; part of response to odorant) PMID:31625196
- Gr21a: enables, IBA
- Ir25a: contributes to, IMP PMID:21220098
- Ir64a: contributes to, IDA PMID:23804096
- Ir75a: contributes to, IDA PMID:21220098 | enables, IMP PMID:27776356; IEA
- Ir75b: enables, IEA
- Ir75c: enables, IEA
- Ir76a: contributes to, IDA PMID:21220098
- Ir84a: contributes to, IDA PMID:21220098
- Ir8a: contributes to, IDA PMID:23804096
- Ir92a: enables, IDA PMID:23509267
- Or19b: enables, IEA; IBA; ISS PMID:14608037
- Or1a: enables, IDA PMID:21857978; IEA; IBA
- Or22a: enables, NAS PMID:10069338; NAS PMID:10089887; IEA; IBA
- Or22b: enables, NAS PMID:10069338; NAS PMID:10089887; IEA; IBA
- Or22c: enables, NAS PMID:10069338; IEA; IBA
- Or23a: enables, NAS PMID:10069338; NAS PMID:10089887; IEA; IBA
- Or24a: enables, NAS PMID:10069338; IEA; IBA
- Or2a: enables, NAS PMID:10069338; NAS PMID:10458908; IEA; IBA
- Or33a: enables, NAS PMID:10069338; NAS PMID:10089887; IEA; IBA
- Or33b: enables, NAS PMID:10069338; NAS PMID:10089887; IEA; IBA
- Or33c: enables, NAS PMID:10069338; NAS PMID:10089887; NAS PMID:10458908; IEA; 1 more
- Or42b: enables, IMP PMID:17596338; IEA; IBA
- Or43a: enables, NAS PMID:10069338; NAS PMID:10089887; IDA PMID:16402857; IEA; 1 more
- Or43b: enables, NAS PMID:10069338; NAS PMID:10458908; IMP PMID:17596338; IDA PMID:20530374; 2 more
- Or46a: enables, NAS PMID:10069338; NAS PMID:10089887; NAS PMID:10458908; IMP PMID:25116610; 3 more
- Or47a: enables, NAS PMID:10069338; NAS PMID:10089887; IEA; IBA
- Or47b: enables, NAS PMID:10069338; IEA; IBA
- Or49a: enables, NAS PMID:10458908; IEA; IBA
- Or49b: enables, NAS PMID:10458908; IEA; IBA
- Or59a: enables, NAS PMID:10069338; NAS PMID:10089887; IEA; IBA
- Or59b: enables, NAS PMID:10069338; NAS PMID:10089887; IEA; IBA
- Or59c: enables, NAS PMID:10069338; NAS PMID:10089887; IEA; IBA
- Or83a: enables, NAS PMID:15339651; IEA; IBA
- Or85e: enables, IEA
- Orco: enables, IDA PMID:16402857; IEA; IBA

Genes annotated directly: enables, IEA; IBA (35):
Or85b, Or65b, Or85f, Or13a, Or67d, Or69a, Or98b, Or85c, Or35a, Or74a, Or67a, Or65a, Or19a, Or7a, Or10a, Or30a, Or94b, Or88a, Or67c, Or9a, Or92a, Or85a, Or42a, Or63a, Or83c,
Or67b, Or98a, Or65c, Or94a, Or82a, Or45a, Or45b, Or71a, Or85d, Or56a

GO term: olfactory receptor activity
Combining with an odorant and transmitting the signal from one side of the membrane to the other to initiate a change in cell activity in response to detection of smell.
Identifier: GO:0004984
Synonyms: odorant receptor activity
Parent terms: is a transmembrane signaling receptor activity
Child terms with annotated genes: ionotropic olfactory receptor activity (59)
